Organism: Homo sapiens
Source: Institute of Bioinformatics, Enrichment Map gene sets

Genes (25):
- BAD (BCL2 associated agonist of cell death)
- SGK1 (serum/glucocorticoid regulated kinase 1)
- STAT5B (signal transducer and activator of transcription 5B)
- RPS6KA5 (ribosomal protein S6 kinase A5)
- SH2B2 (SH2B adaptor protein 2)
- MAPK1 (mitogen-activated protein kinase 1)
- FOXO1 (forkhead box O1)
- STAT3 (signal transducer and activator of transcription 3)
- GSK3A (glycogen synthase kinase 3 alpha)
- MTOR (mechanistic target of rapamycin kinase)
- MAP2K2 (mitogen-activated protein kinase kinase 2)
- FOXO4 (forkhead box O4)
- EPOR (erythropoietin receptor)
- SYK (spleen associated tyrosine kinase)
- PTPN11 (protein tyrosine phosphatase non-receptor type 11)
- MAPK3 (mitogen-activated protein kinase 3)
- HCLS1 (hematopoietic cell-specific Lyn substrate 1)
- FOXO3 (forkhead box O3)
- VAV1 (vav guanine nucleotide exchange factor 1)
- CRKL (CRK like proto-oncogene, adaptor protein)
- RAF1 (Raf-1 proto-oncogene, serine/threonine kinase)
- BRAF (B-Raf proto-oncogene, serine/threonine kinase)
- MAP2K1 (mitogen-activated protein kinase kinase 1)
- H2BC21 (H2B clustered histone 21)
- JUN (Jun proto-oncogene, AP-1 transcription factor subunit)

Pathway: EPO
